Organism: Homo sapiens
Source: GTRD 20.06
Method: at least one ChIP-seq meta-cluster of the factor in the promoter, -1000 to +100 bp from the transcription start site

Bound genes (104):
- AC004917.1
- WSB1 (WD repeat and SOCS box containing 1)
- ENSG00000271220
- IKBKB-DT (IKBKB divergent transcript)
- RBBP4 (RB binding protein 4, chromatin remodeling factor)
- LINC00964 (long independently transcribed non-coding RNA 964)
- CLPX (caseinolytic mitochondrial matrix peptidase chaperone subunit X)
- TMEM161B (transmembrane protein 161B)
- NAGLU (N-acetyl-alpha-glucosaminidase)
- LINC01732 (long independently transcribed non-coding RNA 1732)
- SNORD3J (small nucleolar RNA, C/D box 3J)
- SAMD9L (sterile alpha motif domain containing 9 like)
- EOGT (EGF domain specific O-linked N-acetylglucosamine transferase)
- CARD8 (caspase recruitment domain family member 8)
- ENSG00000261304
- ENSG00000124224
- ENSG00000266929
- TSLIG1 (tRNA splicing ligase complex subunit 1)
- H3-3B (H3.3 histone B)
- ZFAT (zinc finger and AT-hook domain containing)
- TIMM50 (translocase of inner mitochondrial membrane 50)
- OPLAH (5-oxoprolinase, ATP-hydrolysing)
- RIN3 (Ras and Rab interactor 3)
- LINC02985 (long independently transcribed non-coding RNA 2985)
- RNU1-108P (RNA, U1 small nuclear 108, pseudogene)
- RPF1 (ribosome production factor 1 homolog)
- MIR4766 (microRNA 4766)
- ANKRD65 (ankyrin repeat domain 65)
- LOC124900476 (endogenous retrovirus group K member 5 Gag polyprotein-like)
- ALDH5A1 (aldehyde dehydrogenase 5 family member A1)
- CMTM3 (CKLF like MARVEL transmembrane domain containing 3)
- ENSG00000235494
- ACBD5 (acyl-CoA binding domain containing 5)
- TBX6 (T-box transcription factor 6)
- ENSG00000264057
- VDAC2 (voltage dependent anion channel 2)
- STAP2 (signal transducing adaptor family member 2)
- HISLA (HIF1A stabilizing long noncoding RNA)
- IFI27 (interferon alpha inducible protein 27)
- LRRC61 (leucine rich repeat containing 61)
- PRKAR1B-AS1 (PRKAR1B antisense RNA 1)
- ENSG00000257221
- MAK16 (MAK16 homolog)
- NBPF12 (NBPF member 12)
- ENSG00000166272
- AC104825.1
- NOSIP (nitric oxide synthase interacting protein)
- DHX40 (DEAH-box helicase 40)
- LOC124904669 (small nucleolar RNA U3)
- VPS29 (VPS29 retromer complex component)
- ENSG00000259899
- C6orf89 (chromosome 6 open reading frame 89)
- ZNF8 (zinc finger protein 8)
- ZSCAN31 (zinc finger and SCAN domain containing 31)
- LSM10 (LSM10, U7 small nuclear RNA associated)
- PSMA3-AS1 (PSMA3 antisense RNA 1)
- ATF7IP2 (activating transcription factor 7 interacting protein 2)
- ENSG00000254275
- MPND (MPN domain containing)
- CPNE2 (copine 2)
- PRKAR1B (protein kinase cAMP-dependent type I regulatory subunit beta)
- BAZ2B-AS1 (BAZ2B antisense RNA 1)
- ZNF8-ERVK3-1 (ZNF8-ERVK3-1 readthrough (NMD candidate))
- TYW2 (tRNA wybutosine-synthesizing protein 2)
- PCBP1-AS1 (PCBP1 antisense RNA 1)
- NTPCR (nucleoside-triphosphatase, cancer-related)
- CCDC137 (coiled-coil domain containing 137)
- ERI1 (exoribonuclease 1)
- LOC105375743 (uncharacterized LOC105375743)
- SNHG20 (small nucleolar RNA host gene 20)
- LEPROTL1 (leptin receptor overlapping transcript like 1)
- ARID4A (AT-rich interaction domain 4A)
- CCDC136 (coiled-coil domain containing 136)
- UBA5 (ubiquitin like modifier activating enzyme 5)
- SUGT1P1 (SUGT1 pseudogene 1)
- ENSG00000169084
- TMEM14B (transmembrane protein 14B)
- AC026803.2
- UCA1 (urothelial cancer associated 1)
- TULP2 (TUB like protein 2)
- SEC14L1 (SEC14 like lipid binding 1)
- SLC34A1 (solute carrier family 34 member 1)
- LOC93429 (uncharacterized LOC93429)
- UFL1 (UFM1 specific ligase 1)
- STRIP1 (striatin interacting protein 1)
- KCNAB1 (potassium voltage-gated channel subfamily A regulatory beta subunit 1)
- ZFYVE1 (zinc finger FYVE-type containing 1)
- GTF2IRD1 (GTF2I repeat domain containing 1)
- ENSG00000229282
- ASAP3 (ArfGAP with SH3 domain, ankyrin repeat and PH domain 3)
- RAD9B (RAD9 checkpoint clamp component B)
- GNG4 (G protein subunit gamma 4)
- CARD8-AS1 (CARD8 antisense RNA 1)
- IGFL2-AS1 (IGFL2 antisense RNA 1)
- P4HB (prolyl 4-hydroxylase subunit beta)
- AP001033.2
- TCERG1 (transcription elongation regulator 1)
- ARMH4 (armadillo like helical domain containing 4)
- SEC24C (SEC24 homolog C, COPII component)
- UTP11 (UTP11 small subunit processome component)
- PIP4K2A (phosphatidylinositol-5-phosphate 4-kinase type 2 alpha)
- AFF4 (ALF transcription elongation factor 4)
- SYF2 (SYF2 pre-mRNA splicing factor)
- ENSG00000254119

Factor: CAVIN1 (caveolae associated protein 1)
